# Nucleoli

Organism: Homo sapiens
Source: Harmonizome dataset CM4AI U2OS Cell Map Protein Localization Assemblies
Set type: biological term
Association: protein-biological term associations from integrated AP-MS interactions and IF imaging
Measurement: association by data aggregation

Genes (410):
AATF, ABT1, ACSF2, ACTL6B, ADAR, ADARB1, AGO4, AGTPBP1, AK8, ANKZF1, APLF, AQR, ARL6IP4, ASCC1, ASCC2, ASCC3, ASXL1, ATXN7L2, BBX, BCAS3, BLM, BMS1, BOP1, BUD13, C12orf43,
C19orf53, C1D, C1orf174, C8orf33, CABLES2, CAMLG, CAPSL, CAVIN1, CBX2, CBX4, CBX5, CBX6, CBX8, CCDC137, CCDC174, CCDC59, CDCA8, CDKN2AIP, CENATAC, CENPB, CENPC, CENPH, CENPN, CENPP, CGGBP1,
CHD7, CTCF, DAXX, DCAF1, DDA1, DDX10, DDX11, DDX23, DDX24, DDX27, DDX47, DDX49, DDX51, DDX52, DDX55, DDX56, DGCR8, DHX33, DHX36, DHX37, DHX57, DIS3, DLGAP5, DNAJC21, DNMBP,
DNTTIP1, DNTTIP2, DSCAM, DTWD1, DUSP11, ECT2, EIF2AK2, EIPR1, ELL3, ELOA, ENKD1, ENSA, ERI1, ESCO2, ESF1, EXOSC2, EXOSC3, EXOSC5, FAM111B, FAM32A, FBXL17, FCF1, FIZ1, FKBP15, FOXM1,
GLCCI1, GLE1, GLI2, GLYR1, GNL2, GON4L, GON7, GPALPP1, GTF3C1, GTF3C2, GTF3C4, GTPBP2, GTPBP4, GZF1, H1-1, H1-2, H2AX, HELZ, HMGA1, HMGB2, HNRNPM, HOMEZ, HPSE, HSBP1, IFI16,
ILF3, IMP4, INCENP, ING4, INO80E, IQGAP3, JADE3, JRK, KAT2B, KAT7, KDM6A, KIF18B, KNOP1, KRI1, KRR1, LARP4B, LARP7, LAS1L, LIN28B, LLGL2, LRRC40, LRWD1, LSM14A, LSM3, LTV1,
LYAR, MACROH2A2, MAGEB2, MALT1, MAPK13, MBTD1, MCEE, MCM10, MDC1, MDM2, MDM4, MECP2, MED12L, METTL17, METTL18, MIDEAS, MKI67, MKRN2, MPHOSPH10, MPHOSPH6, MPHOSPH8, MRPL13, MTDH, MTHFSD, MTUS1,
MYEF2, MYH15, N4BP2, NAA40, NAT10, NCAPD2, NGDN, NIFK, NIN, NKAPD1, NKIRAS2, NKRF, NLE1, NLRP2B, NMD3, NOC4L, NOL10, NOL11, NOL12, NOL6, NOL7, NOL8, NOLC1, NOM1, NOP14,
NOP16, NOP53, NPM1, NPM3, NPR1, NSD1, NSD2, NSUN5, NUDT8, NUSAP1, NXF1, NXT1, OASL, OSMR, P3H3, PARP10, PARP12, PARP2, PCDH1, PDGFRL, PES1, PHC2, PHC3, PHF10, PHF2,
PHF6, PJA1, PM20D1, POP5, PPP1R7, PRDM10, PRKCZ, PRPF38A, PRR3, PRRC2C, PURG, PYDC1, PYM1, QTGAL, RAB8A, RBBP5, RBBP6, RBM19, RBM28, RBM34, RBM45, RBMX2, RCC1L, RECQL4, REXO4,
RIOX1, RIOX2, RMP24, RMP64, RPF1, RPL10A, RPL14, RPL18, RPL18A, RPL19, RPL22, RPL26, RPL3, RPL37A, RPL4, RPL5, RPP25L, RPP30, RPP38, RPS14, RPS15, RPS16, RPS17, RPS19, RPS19BP1,
RPS3A, RPS5, RPS6KA3, RPS7, RRP1B, RRP36, RRP7A, RRP8, RRS1, RSBN1, RSL1D1, SDAD1, SEMA3C, SENP3, SETD7, SETX, SF3B3, SFR1, SGF29, SLBP, SLX9, SMARCA1, SMARCA5, SMG6, SNAPC1,
SND1, SPATS2, SPC24, SPIN4, SPTY2D1, SRBD1, SRFBP1, SRP14, SRP68, SRPK2, SRSF5, STK35, STON2, SUGP2, SUPT20H, SURF2, SURF6, SZRD1, TAF1A, TAF1B, TAF1C, TAF1D, TARBP2, TASOR2, TBL3,
TEFM, TENM2, TERF1, TET2, THAP11, THAP12, THUMPD1, TMA16, TNFAIP1, TNNI1, TOP2A, TOP2B, TP53, TP53TG5, TRIM56, TRIP4, TRMT1L, TRMT6, TSPYL1, TTF1, TUT7, TYW1, UBE2I, UBE2O, UBE2T,
UBR7, UCHL5, UHRF1, UPF1, URB1, URB2, USP21, USP36, USP37, UTP11, UTP15, UTP18, UTP23, UTP3, UTP4, UTP6, VSX1, WASL, WDCP, WDR3, WDR36, WDR55, WDR76, XDH, XPC,
YTHDC2, ZBTB11, ZC2HC1A, ZC3H7B, ZC3H8, ZCCHC10, ZCCHC7, ZCCHC9, ZFP62, ZFP64, ZFP91, ZKSCAN8, ZMYND8, ZNF16, ZNF276, ZNF346, ZNF354C, ZNF358, ZNF384, ZNF385A, ZNF397, ZNF414, ZNF574, ZNF593, ZNF668,
ZNF689, ZNF692, ZNF696, ZNF768, ZNF771, ZNF787, ZNF800, ZNF865, ZSCAN25, ZSCAN26
